Organism: Sus scrofa
Source: Gene Ontology annotations
Aspect: biological process
Further genes annotated only to more specific terms: 544
Evidence codes: IEA electronic annotation

Genes annotated directly (3):
- C1QTNF3 (C1q and TNF related 3): involved in, IEA
- ADCY8 (adenylate cyclase 8): involved in, IEA
- G6PC1 (glucose-6-phosphatase catalytic subunit 1): involved in, IEA

GO term: chemical homeostasis
Any biological process involved in the maintenance of an internal steady state of a chemical.
Identifier: GO:0048878
Parent terms: is a homeostatic process
Child terms with annotated genes: carbohydrate homeostasis (88); monoatomic ion homeostasis (323); intracellular chemical homeostasis (355); lipid homeostasis (115); inorganic ion homeostasis (279); multicellular organismal-level chemical homeostasis (28)
